GO term: positive regulation of synoviocyte proliferation
Species: Xenopus tropicalis
Database: Gene Ontology annotations
Description: Any process that activates or increases the frequency, rate or extent of synoviocyte proliferation.
Identifier: GO:1901647
Synonyms: up regulation of synoviocyte proliferation; up-regulation of synoviocyte proliferation; upregulation of synoviocyte proliferation
Parent terms: is a positive regulation of epithelial cell proliferation; is a regulation of synoviocyte proliferation
Regulates: positively regulates synoviocyte proliferation
Aspect: biological process
Evidence codes: IBA biological aspect of ancestor

Genes annotated directly (1):
- saal1 (serum amyloid A like 1): involved in, IBA
